# FREM2

Organism: Homo sapiens
Source: Harmonizome dataset Pathway Commons Protein-Protein Interactions
Set type: interacting protein
Association: protein-protein associations from low-throughput or high-throughput protein-protein interaction data
Measurement: association by data aggregation

FRAS1 related extracellular matrix protein 2. This gene encodes an integral membrane protein containing numerous CSPG (chondroitin sulfate proteoglycan element) repeats and Calx-beta domains. The encoded protein localizes to the basement membrane, forming a ternary complex that plays a role in epidermal-dermal interactions. This protein is important for the integrity of skin and renal epithelia. Mutations in this gene are associated with Fraser syndrome. [provided by RefSeq, Apr 2014] (NCBI Entrez Gene Database, 341640)

Genes (2):
MDM2, RYK

Link: http://www.ncbi.nlm.nih.gov/gene/341640
